# junctional epidermolysis bullosa Herlitz type

Organism: Caenorhabditis elegans
Source: Alliance of Genome Resources disease annotations
Evidence codes: IEA electronic annotation

A junctional epidermolysis bullosa characterized by autosomal recessive inheritance of severe blisters and extensive erosions, localized to the skin and mucous membranes, resulting in a failure to thrive and that has material basis in mutations in any 1 of the 3 genes encoding the subunits of laminin-5: LAMA3, LAMB3, and LAMC2. The Herlitz type is more severe than the related non-Herlitz type of junctional epidermolysis bullosa.

Associated genes (2):
- ina-1 (Integrin alpha ina-1): implicated via orthology, IEA based on Itga6 (Mmu)
- lam-2 (Laminin-like protein lam-2): implicated via orthology, IEA based on Lamc2 (Mmu)

Identifier: DOID:0060737
Synonyms: epidermolysis bullosa junctionalis, Herlitz type; Epidermolysis Bullosa Letali; epidermolysis bullosa letalis; Herlitz-Pearson-type epidermolysis bullosa; JEB-H; JEB-Herlitz type
Parent terms: is a autosomal recessive disease; is a junctional epidermolysis bullosa
